Set: GPCRs, Class C Metabotropic glutamate, pheromone(Homo sapiens)
Species: Homo sapiens
Database: Harmonizome dataset WikiPathways Pathways
Link: http://www.wikipathways.org/instance/WP501_r79715
Set type: pathway

Genes (16):
- GRM2 (glutamate metabotropic receptor 2)
- GABBR1 (gamma-aminobutyric acid type B receptor subunit 1)
- GABBR2 (gamma-aminobutyric acid type B receptor subunit 2)
- GPRC5C (G protein-coupled receptor class C group 5 member C)
- GPRC5B (G protein-coupled receptor class C group 5 member B)
- GPRC5D (G protein-coupled receptor class C group 5 member D)
- GRM1 (glutamate metabotropic receptor 1)
- GRM7 (glutamate metabotropic receptor 7)
- GRM4 (glutamate metabotropic receptor 4)
- GPRC5A (G protein-coupled receptor class C group 5 member A)
- CASR (calcium sensing receptor)
- GRM6 (glutamate metabotropic receptor 6)
- LOC100996542
- GRM8 (glutamate metabotropic receptor 8)
- GRM5 (glutamate metabotropic receptor 5)
- GRM3 (glutamate metabotropic receptor 3)
